Gene set: TRIFLUPROMAZINE
Species: Homo sapiens
Database: Harmonizome dataset DGIdb Drug Targets 2026
Link: https://dgidb.org/results?searchType=drug&searchTerms=TRIFLUPROMAZINE
Set type: drug
Association: protein-drug associations by data aggregation and curation
Measurement: association by data aggregation

Genes (8):
HTR2B DRD1 CHRM2 DRD2 CHRM1 TP53 CYP1A2 CYP2D6
